abnormal auditory bulla morphology
Mus musculus, Mouse Genome Informatics, Mammalian Phenotype annotations of single-gene genotypes

any structural anomaly of the hollow bony structure on the ventral, posterior portion of the skull that encloses parts of the middle and inner ear; in most species, it is formed by the tympanic part of the temporal bone

Identifier: MP:0030160
Parent terms: is a abnormal ear morphology
Child terms with annotated genes: absent auditory bulla (1)

Genes whose perturbation gives this phenotype (6):
- Ank (progressive ankylosis): Ank<tm1.1Kng>/Ank<tm1.1Kng> PMID:17186460
- Crkl (Crk like proto-oncogene, adaptor protein): Crkl<snoopy>/Crkl<snoopy> PMID:25565927
- Fgfr1 (fibroblast growth factor receptor 1): Fgfr1<Hspy>/Fgfr1<+> PMID:15630379
- Isl1 (ISL1 transcription factor, LIM/homeodomain): Isl1<Drsh>/Isl1<+> PMID:21936904
- Lmna (lamin A): Lmna<Dhe>/Lmna<+> PMID:22819531
- Pax8 (paired box 8): Pax8<tm1Pgr>/Pax8<tm1Pgr> PMID:14981357

Further genes annotated to more specific terms (1):
Eya1
